Factor: Grhl2 (grainyhead like transcription factor 2)
Organism: Mus musculus
Source: ChIP-Atlas target genes
Method: ChIP-seq peaks within 1 kb of the transcription start site, averaged over public experiments; at most 1,000 genes are listed

Genes ranked by mean peak score (998):
Faf1 Tmem54 Zfp882 Atp8b1 Mbd3 Slc44a2 Trpm4 Slc25a27 Cyp39a1 Fam177a2 Fam177a Cfap298 Hivep2 Tjp2 Rasef Epcam Lig4 Abhd13 Traf2 Zfp54 Prom2 Rab29 Setx Igsf9 Kmt2b
Rabgap1 Rbbp8nl Gramd2b Tead3 Abcf2 Mtss2 Ovol2 Stard10 Rnf225 Erbb3 Pcf11 Epn3 Dlgap4 Ap5b1 Oasl1 Arhgef19 Tmem254 Malt1 Palm3 Cds1 Wbp4 Elf1 Ufsp1 Nr2f6 Psd4
Phc1 Odad4 Hook2 Myzap Tor1a Mllt11 Cdc42se1 Asmt Grhl2 Ago2 Eif2s1 Atp6v1d Map2k4 Mideas Tbl1xr1 Zfp791 Hmgb2 Fam227b Dtwd1 Tmem154 Gstt2 Dag1 Dlg3 Arhgap32 Epha1
Gga1 Ppp1r13l Nfe2l1 Ubqln1 Akap19 Cldn4 Pan2 Cblc Daxx Zfp608 Mnd1 Nfkbiz Aftph Tbc1d15 Rars2 Orc3 Ovol1 Lsm4 Aurkb Syt8 Uba1 Pym1 Mcat Mul1 Tjp1
Plxdc2 Sgk1 Naa30 Ralbp1 Sgms2 Prdm10 Rab3c Tatdn2 Srcap Mdk Glt28d2 Ldaf1 Tfap2a Zfp692 Skic8 Dnaja2 Reep3 Smpd4 Amt Cald1 Nipal2 Rhbdf1 Tfap2c Gramd1c Sdr42e1
Ndst1 Mageb16 Rabac1 Arap2 Cecr2 Aldh3b2 Ostf1 Nmrk1 Efs Rbm15 Proser3 Hspb6 Picalm Mlkl Zfp60 Klhl25 Tal2 Arl6ip1 AI661453 Cimip3 Ddx39a 2310030G06Rik Sertad4 Snrnp35 Zbtb2
Zfp119b Rab15 Smpdl3b Arhgef10l Grhl1 Arrdc3 Atox1 Slc40a1 Rnf38 Klc3 Psmc3 St14 Depdc5 Ddx3x Pip5k1b Apoc1 Ppfibp2 Zbtb26 Tbc1d10a Qrich1 Lmo4 Syndig1l Kyat1 Wdr4 Dnajc16
Tacc2 Dcaf15 Tstd1 Pnpla8 Sord Lin7c Zfp503 Cc2d1a Brme1 5730455P16Rik Skp1 Rps6ka1 Arln Septin8 Zswim1 Cln3 Rab25 Pot1a Otx2 Ltbr Ulk3 Zfp595 Pde12 Otx1 Bag2
Msl2 Poglut3 Supt20 Mrto4 Emc1 Iqgap3 Tomm40 Aff4 Tmem79 Plpp2 Chlsn Smim19 Slc20a2 Dlx5 Rom1 Eml3 Lad1 Mafb Brd2 Mrpl23 Crtap Plcg1 Inhba Prelid3b Fuca2
Dcaf4 Ppp1r3d Fam217b Slc46a3 Tnks2 Sdhaf1 Rbm47 Zcchc17 Snrnp40 Dusp6 Vmn2r4 Sdf4 B3galt6 Dnajb2 Polr2d Syncrip Crebzf 1700001O22Rik Rufy1 Map3k7 Tmprss13 Pfkm Rhou Celf4 Cnot4
AI429214 Ppp2r5c Cebpb Serf2 Tlk2 Trabd Znhit1 Plod3 Mrpl44 4833420G17Rik Cnih4 Ubl5 Nkpd1 Fbxl12 N4bp2l1 Ccdc120 Extl1 Tacr3 Nlrx1 Clip1 Tmem109 Ctbs Mdfic Exoc2 Edem3
Stxbp1 Pias1 Derl1 Phf21a Etfrf1 Dnai7 Smim13 Pa2g4 Actr1a Mtbp Mrpl13 Zfp658 Gmnn Reps1 Fkbp4 Slc26a5 Kras Vps36 Myl4 Cdc27 Trmo Zbtb45 Eps8l2 Deaf1 Ikzf2
U2surp Tmcc3 Tcte2 Afdn AU018091 Mmp11 Chchd10 Rmi2 Plcxd1 Med24 Map7 Dmap1 Rnf4 Higd1a Tk1 Afmid Slc35a2 Tdrd1 Tmem115 Fut1 Cpa3 Clec12a Zfyve19 Dnajc17 Birc3
BC004004 Cdc42ep3 Tubd1 Rps6kb1 Kif18b BC107364 Sntb2 Manbal Atp5f1e Mrpl40 Hira Pstpip1 Rpl39 Rad51 Pacsin3 Bbc3 Bod1l Srm Zfp609 Wtap Hsd17b14 Ccdc102a Klhl5 Actb Zcrb1
Pphln1 Perp Dennd2a Arid1a Utp3 Edem1 Nfkbia Pfkfb3 Czib Cdc42ep5 Afg2b Nnt Gtf3a Mrpl21 Ighmbp2 Hbp1 Arfgap3 Nrarp Uba2 Tspan14 Trim3 Rasgef1b E4f1 Sephs2 BC024063
Get1 Gchfr Cipc Zfp37 Trdmt1 Ogfod1 Nudt21 Mapk12 Sh3glb2 Lrrn4 Klhl9 Wdr18 Tgm1 Rrm2 Tmem203 Ndor1 Reep5 Ephb3 Upk3bl Arhgef25 Uck2 Elf5 Cox7c Ube2j2 Shroom2
Rbpj Flad1 Col2a1 Nqo2 Dtx3l Tfap2b Six4 Prkaca Lsm8 Lin54 Dhx30 Nectin4 Crmp1 Cpne3 Bnipl Tmod3 H2bc6 Mri1 Rrp15 Hnrnpl Evpl Ppib Ppfibp1 Upk2 Sbsn
Msh3 Dhfr Aktip Ubald2 Ct45a Mrap2 Rock2 Pim3 Ctxn1 Stard5 Mtap Efcab12 Sspn Eif4g1 Gypa Ankrd40 Dync1li1 B4galt7 Ppip5k2 Hapln4 Gin1 Gse1 Glrx Psph Cct6a
Vps4a Ly6g6e Clybl Ccn3 Vps29 Rad9b Tmem238 Fam24a Gm9 Ago1 Asxl2 Srsf9 Hopx Plag1 Slx1b Fancl Bola2 Nfkbil1 Atp6v1g2 Psmc4 Rab11a Adrm1 Rab9 Nfkbid Cdkl5
Tpra1 Cse1l Gsta4 Mrps31 Hs3st1 Lrr1 Leo1 Tmem87a Slc25a25 H2-T5 Ganc Ldoc1 Kdsr Chmp6 Plekhf2 Fbxl17 Tulp3 Gpcpd1 Dcp1a Tnpo2 Garin5a Emc10 Tmem40 Spint1 Kctd6
Kmt5c Shmt1 Mfsd6 Kdm4d Cwc15 Pim1 Naa15 Bicd1 Jpt2 Fsip1 Ppp1r12c Sharpin Maf1 Lamb1 Ptbp1 Atp6v0a1 Rarg Rubcn Fyttd1 Pik3r2 Il2rb Hibch Mccc2 Hmga1b Hmga1
Srp19 Osbpl2 Zfp953 Fem1c Mboat2 Slc37a3 Arrdc1 Zfp280b Zfp14 Nup43 Fbxl3 Ddi2 Rgs7bp Lonp1 Catsperd Rnh1 Pola2 Gipc1 Spc25 Txn1 Gtf2a1 Msantd4 Ggt1 Yif1a Stx19
Btbd10 Bmal1 Pcyox1l Gm5165 Ptpn14 Cnot1 Ap1g2 Sde2 Pnpla6 Phf6 Crct1 Ypel2 Tepsin Ndufaf8 Top1 Uqcrh Lrrc41 Mical3 Tmem267 Il17re Arid4a Phldb3 Mprip Kmt2d Zfp560
Zfp524 Ttc33 Fiz1 2810459M11Rik Nectin2 Elp6 Tubgcp5 Atg5 Rasgrf1 Rab40c Zfp947 Vstm5 Hmgn1 Sp2 Ppfia1 Golga5 Igbp1 Smim30 Stk10 Pgam1 Cldn8 Zcchc14 Zbtb7a Slc61a1 Cmtr1
Zfp780b Pak1 Nckap1 Crot Hexb Zbtb35 Ralgds Dad1 Abhd4 Sapcd2 Lsm2 Tbc1d8b Supt7l Slc4a1ap Nxf7 Spink8 Vps13a Foxa1 Pum1 Cpz Alas1 Dolpp1 Olr1 Mthfd1 Uevld
Trim16 Cyp3a57 Cdc20b Rbm27 Rab40b Ap3b1 Zfp433 Kif26a Gm32687 Tfap2e Rmc1 Gm51425 Vdac3 Rab5b G3bp1 Lrch3 Bcl9 Zfp335 Pdp1 Adarb2 Asrgl1 Steap4 Ints13 Fgfr1op2 Ccnl1
Smtn Slc6a15 Fam110a Gcnt2 Elovl5 Cyfip1 Hebp2 Harbi1 Cd164 Atg13 Slc11a2 Nhsl3 Akr1b10 Mospd3 Fdft1 Echdc3 Uspl1 Stim1 Slc17a6 Slc16a5 Get4 Vps13c Amph Tmem170 Recql
Golt1b Usp53 Trim72 Sgcb Nyx Pramel13 Spata1 Gng5 Arhgef16 Zc3hav1l Stk35 Aasdh Zfp773 Zfp654 Srpra Sesn1 Rab39a Ppargc1b Polr1b Foxred1 Cggbp1 Zmat3 Rev1 Pmf1 Fbxw9
Sack1h Epb41l5 Ppp2r1b Oard1 Nfya Cnot8 Birc6 Txndc15 Rell2 Map2k2 Hdac3 Dux Hnrnpr Gpr180 Vkorc1 Ten1 Snap91 Smarcd2 Pon3 Pdgfc Elavl1 Acox1 Uchl3 Lsm14b Hspbp1
Hsd17b2 H2bc4 H2ac6 Uba52 Senp1 Nob1 Tom1 Rps20 Rpl36al Polr3g Nfatc2 Mgat2 Mblac2 Kctd11 Erlec1 Csf1r Chpt1 Cdc16 Asb3 Telo2 Sfxn4 Prdx3 Klf3 Slc6a4 Rpl10a
Zdhhc21 Srebf2 Sirt7 Mei4 Gmppb Arrdc4 Mia3 Dsn1 Bola1 Chrac1 Tacstd2 Snw1 Osbpl6 Nr4a3 Nlk Kmt2a Abhd2 Sidt2 Slc35a5 Itm2b Atg3 Yif1b Usp19 Shld1 Parl
Mcrs1 Angel1 Unc45a Rfx1 Ncoa1 Gstm4 Adnp Vps41 Ube3a Sirt1 Sap30l Rsbn1 Psmd7 Ngdn Nbn Itprid2 Efemp1 Dguok Chrm2 Atp12a Sertad2 Churc1 1810065E05Rik Zfp26 Vim
Usp22 Nsd3 Grcc10 Taf12 Iqsec3 Il34 Igsf9b Dus1l Ccdc126 Rnf10 Plec Map4k5 Macrod2 Hps1 Atl1 Tsnax Sfmbt1 Pcmtd1 Mfsd6l Ift27 Foxk2 B4galnt2 Ppm1a Kdm5a Foxp2
Zfp1007 Tnrc6b Ocln Mob3a Izumo4 Alkbh3 Slirp Nrp Asb1 Alkbh1 Slc38a12 Nat9 Acap2 Thada Smarca4 Meig1 Me1 Lrrfip1 Hecw1 Fam204a Emd Crcp Clcc1 Zfp788 Zfand6
Tcte3 Slc20a1 Myadml2 Mtmr2 Mtfr1l Dynlt2a2 Dynlt2a3 Ermard 2610524H06Rik Rasal1 Arhgef12 Ahnak Sptb Spdl1 Ppil3 Pdxdc1 Nif3l1 Mpv17l Gpr135 Arl5b Rragc Josd1 4930447C04Rik Dync2i2 H2-L
H2-D1 Dtnb Ddx52 Adm2 Zc2hc1c Zbtb6 Pabir1 Acyp1 Acsf3 Tma7 Stil Slc39a13 Pdia6 Pbrm1 Magi3 Ccdc51 2900026A02Rik Dpf1 Atp9a Ap1ar Synm Poc1b Mast4 Gjb3 Galnt4
Tpp2 Tceal9 Rnf141 Pkp4 Ncaph2 Lmf2 Lamp2 Habp4 Fmn1 Desi2 Ccdc148 Txnip Tmem8b Tbx2 Slc39a11 Rogdi Pitpna Pigw Myo19 Morc2a Fam221b BC016579 Tatdn3 Pycr2 Nsl1
Kmt5b Inip Cldn6 Arap1 Akip1 Acp2 Yipf2 Ttbk2 Timm29 Ssna1 Mtch2 Lipt2 Lipe Kpnb1 Erbb2 Chmp1b Ap4e1 Anapc2 Tm2d3 Naxd Dynll1 Ctnna3 Cnnm2 Bcl9l Ankle2
Abhd8 Polr2a Nol6 Mfn2 Khdrbs1 Rpl30 Ptdss2 Prdm11 Obsl1 Inha Gle1 Fhdc1 Enkd1 Ccnl2 4933405L10Rik Zfp647 Tmem243 Tex19.1 Med23 Kcnip3 Itsn2 Ccnt2 Nabp2 Casp8ap2 Aldh5a1
Styxl1 Rhebl1 Notch2 Mdh2 Hnrnpa0 Gna12 Fut2 Fam219b Uggt1 Sertad3 Rab6a Nadk2 Naa60 Arhgap12 Vamp3 Ttc34 Tomm7 Tmem144 Timm8a1 Thsd7b Nxt1 Map2 Asph
